GO term: regulation of cell wall organization or biogenesis
Species: Nakaseomyces glabratus CBS 138
Database: Gene Ontology annotations
Description: Any process that modulates the frequency, rate or extent of cell wall organization or biogenesis.
Identifier: GO:1903338
Synonyms: regulation of cell wall organisation or biogenesis; regulation of cell wall organization or biogenesis at cellular level; regulation of cellular cell wall organisation or biogenesis; regulation of cellular cell wall organization or biogenesis
Parent terms: is a regulation of cellular process
Regulates: regulates cell wall organization or biogenesis
Child terms with annotated genes: regulation of fungal-type cell wall biogenesis (4); regulation of fungal-type cell wall organization (3); regulation of cell wall (1->3)-beta-D-glucan biosynthetic process (5)
Aspect: biological process
Evidence codes: IEA electronic annotation

Genes annotated directly (2):
- CAGL0C05599g: acts upstream of or within, IEA
- CAGL0K10318g: acts upstream of or within, IEA

Further genes annotated to more specific terms (10):
CBK1, CAGL0E05940g, RHO1, CAGL0M09361g, ROM2, FUS3, KSS1, CAGL0J05632g, CAGL0K02343g, CAGL0I07249g
